Organism: Mus musculus
Source: singleCellBase
Tissue: Liver

Markers, PMID 32362324 (20):
Ctsd, C1qb, Trem2, Clec1b, Clec4n, Mmp12, Lpl, Pltp, Ccl24, Clec4f, Folr2, Il18bp, Ear2, Cd5l, Fabp7, Apoc1, Apoe, Igf1, Wfdc17, Aif1

Cell type: Kc-n (nash), Liver
Papers: Niche-Specific Reprogramming of Epigenetic Landscapes Drives Myeloid Cell Diversity in Nonalcoholic Steatohepatitis
